Organism: Homo sapiens
Source: ChEA3 tissue library, innate immunity
Content: genes co-expressed with the factor in samples of this tissue

Co-expressed genes (300):
CRB1, PSIP1, KLHL7, GPR173, VAMP2, GABRA2, LSAMP, NCAM1, NEGR1, AS3MT, NFIB, MSI1, CSNK1E, SLC4A8, CACNG8, RFTN2, ST8SIA1, RBMS3, ARFGEF3, FRRS1L, CADPS, DAAM1, CDH8, IFT81, ARK2C,
GPC2, ARL10, SCD5, CHGB, NOVA1, RNF150, ENO2, TRIB2, DYNC2I1, MYT1L, ABI2, SCN3B, ALDH7A1, XKR4, SLC29A4, VLDLR, CELF4, IFT38, ARMCX4, ATCAY, WNK3, NAPB, KCTD16, SYTL2, SOX4,
AGAP1, SCAI, KIF3A, ST6GAL2, GRIN2B, NLGN1, RP11-382A20.3, DOCK7, ATRX, SORBS1, DCLK1, MCF2L, SOX11, PCP4L1, EGLN1, KIAA1549, SCHIP1, TTC3, PCDHA4, IRX2, PPFIA2, KIAA0408, MORN4, PPFIA4, MAST1,
CNN3, BNIP3, FZD3, RCOR2, TBC1D24, ADCY2, RNF182, IRX1, CEP97, ZC3H6, DBN1, IL17RD, FGF11, KAZN, GJC1, CDH6, CNTNAP3B, RNF157, RCN2, SHC3, MYT1, DLG2, POU4F1, CNR1, DENND2A,
GABRB3, ENOX1, GPM6A, FER, CEP250, VEGFA, FSD1, MAP9, NPAS3, PNMA2, LIPG, CXADR, CTNND2, KIF5C, PGAP4, RBFOX1, TMEM132C, DIRAS1, TUBB2B, WNT3, RBFOX2, NTRK3, FUT9, MSL1, TRIM9,
NOL4, SPTBN1, MARK1, DNMT3A, FEZ1, HACE1, CSMD2, ZNF532, SRCIN1, FAM171B, GRIA2, TRIM2, LRRC49, OBSL1, STOX2, PAK3, FNBP1L, TMEM35A, NRXN1, LSM14A, EPB41L4B, FAM171A1, AKAP6, PPP2R2B, KIF21A,
PCYT1B, TMEM65, POU3F3, TMEM178B, PTPRD, DCLK2, SPRY1, SNAP91, NCALD, PTPRZ1, GOLGA2P10, RGS8, HECW1, ARHGAP21, PDZRN3, CHL1, CTNNA2, CNTN4, NTM, NCKAP1, NEDD4L, NAP1L1, DRAXIN, HTATSF1, CASK,
NREP, SDK1, VANGL2, LRRC7, GNG2, NUDT3, RGMA, SULT4A1, MAGI2, NMNAT2, UNC5D, RIMS1, NR2F2, ZIC1, RAB3C, GPRASP3, C3orf70, SKIDA1, NOVA2, HSDL1, PCDH15, MTURN, RAB6B, NUDT11, SHANK2,
GPM6B, NEUROD6, SYT1, PKIA, TUB, CACNA1H, EN1, TMEFF1, ELAVL4, KIF26B, RP3-403A15.5, MAGI1, TCAF1, IGFBP5, CASTOR3P, MAPK10, RUNX1T1, ARHGEF9, USP22, ZIC2, CADM1, ALKBH5, KIF5A, SOX9, SEMA6A,
DZIP1, PLCXD3, ADGRB3, SRGAP3, LMTK3, PCDHB14, PRR36, ANK2, DPYSL3, SLC17A6, GRIA4, NALF1, WASF3, TSPAN5, SLC35F1, SLAIN1, ZNF606, IGFBP2, PPP1R3C, NOS1AP, DCX, MAGI3, CD24, RALGPS1, LRATD1,
ZNF711, DPP10, ZNF536, PROM1, CDH2, CXCL14, B3GALNT1, STX1B, NINL, NDRG4, CACNA1B, NSG2, WNT7A, LDB2, PAX3, DAB1, ZNF608, MBOAT2, HMGN1, MYH10, ROBO2, CRMP1, STMN4, CBX1, MAP2,
CAMK2D, DENND5B, TMTC4, KDM3A, RP11-618P17.4, REEP1, BICD1, CFDP1, PEG3, DLG3, TRPC1, ELAVL2, HABP4, NUDCD2, NRCAM, MYEF2, NCAM2, ASXL3, EBF3, CNTN1, DLG5, PAK5, NFIA, RAPGEF4, PROX1

Transcription factor: ZNF395 (zinc finger protein 395)
